Organism: Mus musculus
Source: Mouse Genome Informatics, Mammalian Phenotype annotations of single-gene genotypes

Genes whose perturbation gives this phenotype (3):
- Cirsr (corepressor of RBPJ and splicing regulator): Cir1<tm3a(KOMP)Wtsi>/Cir1<tm3a(KOMP)Wtsi>
- Gm5544 (predicted gene 5544): Gm5544<tm1a(KOMP)Wtsi>/Gm5544<tm1a(KOMP)Wtsi>
- Shh (sonic hedgehog signaling molecule): Shh<Dsh>/Shh<+> PMID:8270769

Phenotype: occipital bone foramen
presence of a hole in the bone at the lower, posterior part of the skull
Identifier: MP:0004442
Synonyms: hole in occipital bone; occipital bone hole
Parent terms: is a abnormal occipital bone morphology
